Gene set: SW 1088
Species: Homo sapiens
Database: Enrichr library DepMap CRISPR GeneDependency CellLines 2023
Set type: genes whose CRISPR knockout reduces the fitness of a cancer cell line
Resource: https://depmap.org/

Genes (282):
ICE2, C3orf38, RPL6, H2AC7, SEPSECS, EIF5AL1, SNRPD3, RIC8A, INHBE, GPI, SUMO2, ODR4, PPP6C, INTS10, WDR70, GANAB, GOLGA8R, EAF1, CACNB3, DPM2, WDR89, NCDN, TRMT61A, YME1L1, FCGR1A,
NSUN4, OR6C6, TEFM, PIK3CB, CITED4, UTP14A, VCL, WDR4, GGNBP2, DPM3, CTC1, RBSN, KDM8, SOX10, PKN2, DPH6, MAP3K7, CTDNEP1, UBE2G2, PSMB11, NCOA4, ADRM1, SDHAF2, FASN, YWHAZ,
TEAD1, TPRKB, ILK, EIF3K, RPS2, RPRD1B, LCE2C, DICER1, POLR1G, ARMC5, GOLGA8N, PRDM10, VPS16, HMGN1, ADAM11, EIF1AY, MCMBP, BLTP2, USP14, KIF14, DDA1, PDCL, UBE2S, NPM1, ZNF587,
ALDOC, NSMCE2, PARN, THAP5, UBA5, INTS13, NR2C2AP, BARD1, CCDC137, CCND3, PRCC, CYFIP1, GOLT1B, NACA2, H3C11, PRDX1, RNASEH2C, LRRC37B, C19orf25, H3-3B, UBE2O, MAFK, CASC3, ATP23, THOC6,
LMNA, EPN3, CDIN1, PRAMEF18, NSMCE1, IP6K1, CHD8, DDX1, OR2L5, HEXIM1, ARPC2, MIX23, POC1A, PSMG1, ITGB5, USE1, NAF1, RPL15, NCKAP1, RPL23A, RPL7L1, ARHGEF5, DPH1, ITPK1, UFL1,
MAP1LC3B, PNKP, ELOF1, PINX1, METTL1, POTEH, CMC1, ADAT2, KIF18B, ORC3, VPS4A, GRAP, TAF1D, EEF1A1, PSTK, SOCS3, TAPT1, GPATCH1, RPSA, MBTPS2, RPS10, DNAAF5, SPRR1B, PDGFRB, YTHDF2,
TKT, ZC3H13, RSAD1, KRT8, KIFBP, RPL13A, TRAPPC2L, LRRC37A3, ATXN10, ZNF593, DUXA, PTDSS1, WDR73, MRE11, KRTAP21-1, IPPK, HSF1, ENO1, DET1, ITGAV, POTEF, HEATR3, FOXF1, AARS2, COP1,
GGT1, CIT, FOXK1, AQP7, DOLPP1, OR8A1, CD2BP2, PDZK1, KCTD10, CIRSR, YAP1, BRAT1, TLN1, EEF1AKMT3, CCDC12, DDN, UBAP2L, MZT2A, CDC42SE1, UBC, RPL35A, ANKRD49, H2BC3, PTTG1, RPP25L,
DDX31, SNRNP48, SLC25A38, TFAP4, RPL36A, CDK6, EEFSEC, BRD2, PITRM1, UFM1, RTRAF, CDK5RAP3, LRRC37A2, NUDT16L1, SLC3A2, TIMM8A, GON4L, BTAF1, GGA3, PTK2, NME2, CTAGE9, AK2, RPL21, DPH2,
HSD17B12, FRG2C, AAAS, INTS4, ACACA, UNC45A, CHMP1A, DNLZ, AIFM1, LCE1B, CWC25, BBLN, XRCC2, ADSS2, UFC1, CDC25B, EMC4, C9orf78, SCG5, ARF1, RMI2, FOSL1, PNISR, UBB, ITGB3,
WDR36, FBLIM1, INTS14, TXNRD1, ADAT3, PARL, RNASEK, TEN1, TRIO, NUP35, CYTH3, FAF2, SLC35B2, YEATS2, SNRPA, KRTAP10-9, ARF6, ZC3H10, INTS15, CEP131, C18ORF21, KRTAP5-3, RRN3, TOMM70, FAM25A,
SMG1, COASY, ZSWIM8, NDUFB1, FERMT2, NUDT17, PTBP1
